# Voltage-gated potassium channel

Organism: Homo sapiens
Source: Harmonizome dataset InterPro Predicted Protein Domain Annotations
Set type: protein domain
Association: protein-protein domain associations by sequence similarity to domain signatures
Measurement: association by computational motif search

Genes (32):
- KCNA1 (potassium voltage-gated channel subfamily A member 1)
- KCNA10 (potassium voltage-gated channel subfamily A member 10)
- KCNA2 (potassium voltage-gated channel subfamily A member 2)
- KCNA3 (potassium voltage-gated channel subfamily A member 3)
- KCNA4 (potassium voltage-gated channel subfamily A member 4)
- KCNA5 (potassium voltage-gated channel subfamily A member 5)
- KCNA6 (potassium voltage-gated channel subfamily A member 6)
- KCNA7 (potassium voltage-gated channel subfamily A member 7)
- KCNB1 (potassium voltage-gated channel subfamily B member 1)
- KCNB2 (potassium voltage-gated channel subfamily B member 2)
- KCNC1 (potassium voltage-gated channel subfamily C member 1)
- KCNC2 (potassium voltage-gated channel subfamily C member 2)
- KCNC3 (potassium voltage-gated channel subfamily C member 3)
- KCNC4 (potassium voltage-gated channel subfamily C member 4)
- KCND1 (potassium voltage-gated channel subfamily D member 1)
- KCND2 (potassium voltage-gated channel subfamily D member 2)
- KCND3 (potassium voltage-gated channel subfamily D member 3)
- KCNF1 (potassium voltage-gated channel modifier subfamily F member 1)
- KCNG1 (potassium voltage-gated channel modifier subfamily G member 1)
- KCNG2 (potassium voltage-gated channel modifier subfamily G member 2)
- KCNG3 (potassium voltage-gated channel modifier subfamily G member 3)
- KCNG4 (potassium voltage-gated channel modifier subfamily G member 4)
- KCNQ1 (potassium voltage-gated channel subfamily Q member 1)
- KCNQ2 (potassium voltage-gated channel subfamily Q member 2)
- KCNQ3 (potassium voltage-gated channel subfamily Q member 3)
- KCNQ4 (potassium voltage-gated channel subfamily Q member 4)
- KCNQ5 (potassium voltage-gated channel subfamily Q member 5)
- KCNS1 (potassium voltage-gated channel modifier subfamily S member 1)
- KCNS2 (potassium voltage-gated channel modifier subfamily S member 2)
- KCNS3 (potassium voltage-gated channel modifier subfamily S member 3)
- KCNV1 (potassium voltage-gated channel modifier subfamily V member 1)
- KCNV2 (potassium voltage-gated channel modifier subfamily V member 2)

Link: https://www.ebi.ac.uk/interpro/entry/IPR028325
